# DNA alkylation repair

Organism: Xenopus tropicalis
Source: Gene Ontology annotations
Aspect: biological process
Evidence codes: IBA biological aspect of ancestor; IEA electronic annotation

The repair of alkylation damage in DNA, e.g. the removal of a non-physiological alkyl group from a nucleobase. This is usually mediated by DNA alkyltransferases.

Genes annotated directly (3):
- alkbh2 (alkB homolog 2, alpha-ketoglutarate-dependent dioxygenase): acts upstream of or within, IEA | involved in, IBA
- alkbh3 (alkB homolog 3, alpha-ketoglutarate-dependent dioxygenase): acts upstream of or within, IEA
- fto (FTO alpha-ketoglutarate dependent dioxygenase): acts upstream of or within, IEA | involved in, IBA

Identifier: GO:0006307
Parent terms: is a DNA repair
